microRNA set: CCGGGUU
Species: Gallus gallus
Database: miEAA, miRBase Seed family mature

microRNAs (1):
gga-miR-1561
